Organism: Homo sapiens
Source: Gene Ontology annotations
Aspect: biological process
Evidence codes: IBA biological aspect of ancestor; IDA direct assay; IEA electronic annotation; IMP mutant phenotype; ISS sequence or structural similarity; NAS non-traceable author statement

Genes annotated directly (19):
- ANKRD53 (ankyrin repeat domain 53): involved in, IMP PMID:26820536; IBA
- BORA (BORA aurora kinase A activator): involved in, IMP PMID:18521620; IBA
- CLTC (clathrin heavy chain): involved in, IMP PMID:21297582
- CPAP (centrosome assembly and centriole elongation protein): involved in, NAS PMID:17576815
- DCTN1 (dynactin subunit 1): involved in, IMP PMID:23027904
- DYNC1H1 (dynein cytoplasmic 1 heavy chain 1): involved in, IMP PMID:23027904
- FSD1 (fibronectin type III and SPRY domain containing 1): involved in, IDA PMID:12154070; IBA
- GNAI1 (G protein subunit alpha i1): involved in, IMP PMID:23027904
- GPSM2 (G protein signaling modulator 2): involved in, IMP PMID:23027904
- MAP9 (microtubule associated protein 9): involved in, IMP PMID:16049101
- NUMA1 (nuclear mitotic apparatus protein 1): involved in, IMP PMID:11956313; IMP PMID:17172455; IMP PMID:23027904; IMP PMID:24371089; 1 more
- NUP62 (nucleoporin 62): involved in, IMP PMID:24107630
- PARP3 (poly(ADP-ribose) polymerase family member 3): acts upstream of or within, IMP PMID:21270334
- PSRC1 (proline and serine rich coiled-coil 1): involved in, IDA PMID:18411309
- RAE1 (ribonucleic acid export 1): involved in, IMP PMID:17172455
- SASS6 (SAS-6 centriolar assembly protein): involved in, NAS PMID:17576815
- STIL (STIL centriolar assembly protein): involved in, NAS PMID:17576815
- TACC3 (transforming acidic coiled-coil containing protein 3): involved in, IMP PMID:21297582
- TPX2 (TPX2 microtubule nucleation factor): involved in, IEA; ISS PMID:18663142

Complexes and other annotated entities (1):
- CPAP-STIL complex: involved in, NAS PMID:17576815

Further genes annotated to more specific terms (25):
CCSAP CEP97 CHMP1A CHMP1B CHMP2A CHMP2B CHMP3 CHMP4A CHMP4B CHMP4BP1 CHMP4C CHMP5 CHMP6 CHMP7 DRG1 EML3 HNRNPU HSPA1A HSPA1B NAT9 PLK1 RCC1 RIPOR2 TPR VPS4B

GO term: regulation of mitotic spindle organization
Any process that modulates the rate, frequency or extent of the assembly, arrangement of constituent parts, or disassembly of the microtubule spindle during a mitotic cell cycle.
Identifier: GO:0060236
Synonyms: regulation of mitotic spindle organisation
Parent terms: is a regulation of spindle organization
Regulates: regulates mitotic spindle organization
Child terms with annotated genes: regulation of mitotic spindle assembly (25)
